3-hydroxyisobutyrate dehydrogenase activity
Pseudomonas aeruginosa PAO1, Gene Ontology annotations

Catalysis of the reaction: 3-hydroxy-2-methylpropanoate + NAD+ = 2-methyl-3-oxopropanoate + NADH + H+.

Identifier: GO:0008442
Parent terms: is a oxidoreductase activity, acting on the CH-OH group of donors, NAD or NADP as acceptor
Aspect: molecular function
Evidence codes: EXP inferred from experiment; IEA electronic annotation

Genes annotated directly (2):
- PA0743 (NAD-dependent L-serine dehydrogenase): enables, IEA
- mmsB (3-hydroxyisobutyrate dehydrogenase): enables, EXP PMID:1339433; IEA
